Organism: Homo sapiens
Source: miEAA, GO Annotations indirect mature

microRNAs (16):
hsa-miR-5196-5p, hsa-miR-5702, hsa-miR-1289, hsa-miR-6780b-5p, hsa-miR-589-3p, hsa-miR-4725-3p, hsa-miR-4294, hsa-miR-4309, hsa-miR-335-5p, hsa-miR-4271, hsa-miR-3198, hsa-miR-516b-5p, hsa-miR-4747-5p, hsa-miR-4654, hsa-miR-625-5p, hsa-miR-4655-5p

microRNA set: ether hydrolase activity (GO:0016803)
